Organism: Homo sapiens
Source: GenCC gene-disease validity submissions

Genes (1):
- GABRG2 (gamma-aminobutyric acid type A receptor subunit gamma2): strong (autosomal dominant, Ambry Genetics); strong (autosomal dominant, Labcorp Genetics (formerly Invitae)) PMID:11326275 PMID:12097483; strong (autosomal dominant, G2P) PMID:11326274; strong (autosomal dominant, PanelApp Australia) PMID:11326274 PMID:11326275

Disease: febrile seizures, familial, 8
Identifier: MONDO:0011891
